Organism: Caenorhabditis elegans
Source: Alliance of Genome Resources curated wild-type expression

Genes expressed here (3):
- egl-18 (Putative transcription factor egl-18): (Nematoda Life Stage, in situ reporter) PMID:11532911
- elt-6 (Transcription factor elt-6): (Nematoda Life Stage, in situ reporter) PMID:11532911
- ten-1 (EGF-like domain-containing protein;Teneurin-1;Tox-GHH domain-containing protein): (Nematoda Life Stage, in situ reporter) PMID:15936327

Structure: ABprpaapap
embryonic cell
Identifier: WBbt:0006105
Parent terms: is a embryonic cell
